Gene list: Cheyne-Stokes Respiration
Species: Homo sapiens
Database: Harmonizome dataset DisGeNET Gene-Phenotype Associations
Link: https://www.disgenet.org/browser/0/1/0/C0008039
Set type: phenotype
Association: gene-phenotype associations curated from genetic association studies
Measurement: genetic association by data aggregation from genome-wide association and other genetic association studies

Genes (14):
ALCAM CRP CSH1 CSH2 ERCC8 F2R HSPA9 HSPB7 ITGB2 MARK2 NR1I2 OLR1 SCARA3 SLC52A2
